Set: Osteoarthritis
Species: Homo sapiens
Database: Harmonizome dataset DisGeNET Gene-Disease Associations
Description: A progressive, degenerative joint disease, the most common form of arthritis, especially in older persons. The disease is thought to result not from the aging process but from biochemical changes and biomechanical stresses affecting articular cartilage. In the foreign literature it is often called osteoarthrosis deformans. (Experimental Factor Ontology, EFO_0002506)
Link: https://www.disgenet.org/browser/0/1/0/C2350242
Set type: disease
Association: gene-disease associations curated from genetic association studies
Measurement: genetic association by data aggregation from genome-wide association and other genetic association studies

Genes (430):
SFRP4, COX8A, MMP13, PDE3B, RPRD2, TIMP1, LRP5, ASPSCR1, CCN2, CHRM3, TRPV1, R3HDM2, USP8, TGFA, IL23A, SHBG, DDIT3, CHIT1, GORASP1, IL1R1, CALCA, TENT5A, NPPA, PON1, E2F1,
SLC8A1, PIK3CB, CCL11, MMP3, TCF7L1, FILIP1, SAMSN1, PTPN5, ALDH1A2, ALPL, ADAMTS5, IL22, FRZB, CARD14, GSDMD, CDK2, SLBP, KDM5D, BMP4, CCR6, ANKRD6, C4BPA, ACE, NHS, CD44,
TGM2, CCDC33, MMP8, TP53, NCOA3, H2BC4, BEST1, AGER, RETN, ADAM11, CTNND1, ADAMTS14, PRG4, SUPT3H, IL1RN, EGF, TLR3, TACC3, GLA, GRK5, PCSK6, UBE3B, BCAR1, WNT10A, ANP32A,
MED12, ARSA, CCR2, TLR2, RFLNA, DIO2, BUD31, DKK1, HDAC9, ASPN, PHB1, TAC1, ACP5, CDX2, TACR1, SFRP1, EIF2AK3, SOX9, COL11A1, PLK2, CFP, OLR1, POU5F1, SENP6, THRSP,
GTF3A, IL11, SOST, CTNNB1, LCTL, CCL4L2, PAPSS2, SIRT1, PCYT1A, KL, KHDRBS1, HSPA14, APCDD1, CCND1, USF1, IL16, CCR7, GSTT1, KIAA1217, AIF1, DCSTAMP, SLC52A1, STC1, CSE1L, BGLAP,
LMX1B, SLC14A1, HSPA4, CSF3, SERPINB2, PIK3CD, MAGI1, DIABLO, GRINA, HIF1A, AR, TCP1, PPARA, FGF2, LEPR, ADAMTS4, BMP5, PIK3CG, KALRN, CDA, RHOB, SREBF2, NOG, MYD88, IL4,
VCAM1, PLAU, SOCS3, ROM1, HDAC7, BCL9, IL34, TLR4, FUT4, COX5A, KLHL42, NME8, TRAF3, CLEC11A, CCL2, FAS, PTHLH, MATN1, MYO6, HLA-DPB1, ACAN, PRKAR1A, DMD, TIMP2, WNT5B,
ENPP1, SLC6A5, ADAMTS3, IGF1, TNFAIP6, UCMA, LPAR1, CXCL10, GALNT3, SIK1, BAG6, ERG, SMUG1, PTGES, FOXK1, VEGFA, ROR2, PENK, RAD51, ADAM12, HSPD1, TRAPPC2, AGTR1, CREB1, AGAP1,
CCN4, PDGFRB, MATN3, ACLY, MOK, TGFB1, S100A12, VWF, PEPD, DYNC1I1, BAK1, SGSM3, CMC1, MAPK8, GLT8D1, HMGB1, FTO, RELA, TGFBR1, WNK1, CDC50A, IL18, BCL2, EFEMP1, ZNF410,
TNFRSF17, COL1A1, CRHR1, TNFRSF1A, MMP9, SPCS1, MLXIP, TNFRSF1B, GNL3, HLA-B, IL17F, ACR, PDCD1, CYBA, POSTN, MMRN1, FABP4, IL4R, TNFSF11, IL1B, VIP, GSTM1, FN1, IL21, GJA1,
COLGALT2, PI3, ESR2, IL10, LOXL2, TNC, CLCN7, CDAN1, CXCL1, AMH, NFAT5, TBX1, HSPG2, NLRP3, EEF1A1, LUM, CTSK, LEP, TSPO, DMP1, MAP2K6, AQP1, F2RL1, WWP2, GNAQ,
LRP2, TNF, ANGPT2, GPC3, COL11A2, COMP, MGP, EIF3K, TNFRSF11B, NF1, CHADL, MMP2, SMO, MAPT, IGF1R, PLIN1, ABCB6, RBFOX1, CYBB, ATF3, CXCL8, BCAP29, ENHO, COL2A1, LBP,
CALM1, SP1, CCL4L1, PCDHGA12, ESR1, PDZK1, APLN, FOXP3, NGF, IL18R1, CLU, CDH2, IL17A, UQCC1, PIK3CA, SEMA6A, ADIPOQ, FOXO1, LTBP3, GDF5, BAX, ITIH1, COL10A1, PRPF40A, LRCH1,
PRNP, GDF6, VDR, AOC3, SDC4, THBS4, ADAMTS9, LOC102724428, GNAS, CCL3, GREM1, PLEC, SERPINE1, TCF21, SMAD3, DUS4L, PARD3B, NLRP1, XCL2, NT5DC2, CHI3L1, ASTN2, CILP, MSTN, TLR10,
FGF18, ASL, CTRL, TRIB1, MT-CO2, GSDMC, RUNX2, CORO7, IL6, TLR9, CCL22, ADCYAP1, IL1A, NTRK1, BTNL8, AGT, BPI, BID, CD36, COL9A1, CALM3, LRIG3, CPEB1, ELAVL2, PTH,
CCL4, SPINK1, PTGER4, SMG6, CNR2, CRADD, CRP, AKNA, POMC, FST, CPOX, BDKRB2, SULF1, ALB, ITGAV, DOT1L, ADIPOR1, MZB1, CHST11, AP3B1, CD40, EPAS1, SBNO1, PITX1, NFKBIA,
TINAG, SPP1, GMDS, IGFBP3, LTBP1, BTNL2, IGFBP7, SLC26A2, CALM2, SYT1, TRPV4, IL13, TWIST1, FASLG, HFE, MMP1, REN, SMS, CDK4, COL9A2, PTGS2, DDR2, PRDX2, CCL20, CIRBP,
EP300, TGFBR3, GLIS3, NR1I2, SLC22A3
